negative regulation of adherens junction organization (GO:1903392)
Homo sapiens, miEAA, GO Annotations indirect mature

microRNAs (171):
hsa-let-7a-5p hsa-let-7b-5p hsa-let-7c-5p hsa-let-7d-5p hsa-let-7e-5p hsa-let-7f-5p hsa-let-7g-5p hsa-let-7i-5p hsa-miR-1-3p hsa-miR-1-5p hsa-miR-101-3p hsa-miR-101-5p hsa-miR-106a-5p hsa-miR-106b-5p hsa-miR-107 hsa-miR-1178-3p hsa-miR-124-3p hsa-miR-1244 hsa-miR-1251-3p hsa-miR-1252-3p hsa-miR-125a-3p hsa-miR-125a-5p hsa-miR-126-3p hsa-miR-126-5p hsa-miR-1277-5p
hsa-miR-1293 hsa-miR-1294 hsa-miR-133a-3p hsa-miR-134-5p hsa-miR-140-5p hsa-miR-141-5p hsa-miR-145-5p hsa-miR-147a hsa-miR-150-5p hsa-miR-15a-5p hsa-miR-15b-5p hsa-miR-16-1-3p hsa-miR-16-5p hsa-miR-17-5p hsa-miR-181a-5p hsa-miR-185-5p hsa-miR-186-5p hsa-miR-195-5p hsa-miR-196a-5p hsa-miR-196b-5p hsa-miR-199a-3p hsa-miR-199a-5p hsa-miR-200b-3p hsa-miR-200c-3p hsa-miR-202-3p
hsa-miR-203a-3p hsa-miR-205-3p hsa-miR-205-5p hsa-miR-206 hsa-miR-20a-5p hsa-miR-20b-5p hsa-miR-21-5p hsa-miR-22-3p hsa-miR-296-5p hsa-miR-297 hsa-miR-299-3p hsa-miR-29a-3p hsa-miR-29b-3p hsa-miR-29c-3p hsa-miR-302d-3p hsa-miR-31-5p hsa-miR-3126-5p hsa-miR-3157-5p hsa-miR-3163 hsa-miR-3174 hsa-miR-320a-3p hsa-miR-329-3p hsa-miR-330-3p hsa-miR-331-3p hsa-miR-335-5p
hsa-miR-34a-5p hsa-miR-34b-3p hsa-miR-361-5p hsa-miR-362-3p hsa-miR-363-5p hsa-miR-3646 hsa-miR-3662 hsa-miR-369-3p hsa-miR-372-3p hsa-miR-373-3p hsa-miR-374a-5p hsa-miR-374b-3p hsa-miR-374b-5p hsa-miR-378a-3p hsa-miR-383-5p hsa-miR-3924 hsa-miR-3934-3p hsa-miR-3941 hsa-miR-409-3p hsa-miR-410-3p hsa-miR-423-3p hsa-miR-424-5p hsa-miR-4263 hsa-miR-429 hsa-miR-4433b-5p
hsa-miR-4458 hsa-miR-4483 hsa-miR-4497 hsa-miR-4500 hsa-miR-451b hsa-miR-4524a-5p hsa-miR-4524b-5p hsa-miR-4646-3p hsa-miR-4691-3p hsa-miR-4719 hsa-miR-4735-5p hsa-miR-4768-5p hsa-miR-4789-5p hsa-miR-4797-5p hsa-miR-495-3p hsa-miR-497-5p hsa-miR-503-5p hsa-miR-504-5p hsa-miR-5193 hsa-miR-520g-3p hsa-miR-520h hsa-miR-567 hsa-miR-568 hsa-miR-5682 hsa-miR-5683
hsa-miR-5688 hsa-miR-5692a hsa-miR-5692b hsa-miR-5692c hsa-miR-5694 hsa-miR-576-5p hsa-miR-598-5p hsa-miR-603 hsa-miR-6073 hsa-miR-646 hsa-miR-660-3p hsa-miR-670-5p hsa-miR-6745 hsa-miR-6748-5p hsa-miR-6755-3p hsa-miR-6756-5p hsa-miR-6758-3p hsa-miR-6759-5p hsa-miR-6766-5p hsa-miR-6769a-5p hsa-miR-6769b-5p hsa-miR-6793-5p hsa-miR-6795-3p hsa-miR-6817-3p hsa-miR-6826-3p
hsa-miR-6833-3p hsa-miR-6838-5p hsa-miR-6870-3p hsa-miR-6871-3p hsa-miR-6873-3p hsa-miR-6873-5p hsa-miR-6875-5p hsa-miR-6887-3p hsa-miR-6895-3p hsa-miR-7-1-3p hsa-miR-7-2-3p hsa-miR-7110-3p hsa-miR-718 hsa-miR-7852-3p hsa-miR-8485 hsa-miR-9-5p hsa-miR-921 hsa-miR-93-5p hsa-miR-942-3p hsa-miR-95-5p hsa-miR-98-5p
